Organism: Sus scrofa
Source: Gene Ontology annotations
Aspect: molecular function
Evidence codes: IBA biological aspect of ancestor; IEA electronic annotation; ISS sequence or structural similarity

Genes annotated directly (5):
- MYC (MYC proto-oncogene, bHLH transcription factor): enables, IEA; ISS
- MYOD1 (myogenic differentiation 1): enables, IEA; ISS
- MYOG (myogenin): enables, IEA; ISS
- PPARG (peroxisome proliferator activated receptor gamma): enables, ISS
- TCF3 (transcription factor 3): contributes to, IEA

Genes annotated directly: enables, IBA (12):
ATOH1, ATOH7, BHLHA15, BHLHE22, BHLHE23, NEUROD4, NEUROD6, NEUROG2, NEUROG3, OLIG1, OLIG2, OLIG3

Genes annotated directly: enables, IEA (26):
PER1, BHLHE40, SNAI2, SNAI1, MYBBP1A, ASCL2, TCF15, TFAP4, CRY1, TAL1, HIF1A, TCF21, USF1, CIART, NR1D1, PTF1A, SREBF2, TWIST1, ZEB1, BHLHE41, BMAL2, HAND2, USF2, MITF, GATA3,
ASCL1

Genes annotated directly: enables, IBA; IEA (6):
NEUROG1, NEUROD2, CLOCK, ATOH8, NEUROD1, HES1

GO term: E-box binding
Binding to an E-box, a DNA motif with the consensus sequence CANNTG that is found in the promoters of a wide array of genes expressed in neurons, muscle and other tissues.
Identifier: GO:0070888
Synonyms: E-box promoter binding
Parent terms: is a RNA polymerase II cis-regulatory region sequence-specific DNA binding
